Organism: Homo sapiens
Source: Enrichr library PFOCR Pathways 2023
Set type: genes read from a pathway figure of a published paper
Resource: https://pfocr.wikipathways.org/

Genes (10):
SMAD1, RBPJ, JAG1, SMAD5, BMPR2, HEY2, SMAD4, DLL4, ID1, HEY1

Gene set: PMC4047762 F6
Study: PMC4047762
